mageb1
Homo sapiens, Harmonizome dataset GeneRIF Biological Term Annotations

melanoma antigen family B1. This gene is a member of the MAGEB gene family. The members of this family have their entire coding sequences located in the last exon, and the encoded proteins show 50 to 68% sequence identity to each other. The promoters and first exons of the MAGEB genes show considerable variability, suggesting that the existence of this gene family enables the same function to be expressed under different transcriptional controls. This gene is localized in the DSS (dosage-sensitive sex reversal) critical region, and expressed in testis and in a significant fraction of tumors of various histological types. This gene and other MAGEB members are clustered on chromosome Xp22-p21. Multiple alternatively spliced transcript variants encoding the same protein have been found for this gene, however, the full length nature of some variants has not been defined. [provided by RefSeq, Jul 2008] (NCBI Entrez Gene Database, 4112)

Set type: biological term
Association: gene-biological term associations from literature-supported statements describing functions of genes
Measurement: association by literature curation

Genes (2):
MAGEB1, MAGEB2
